RNF114 (Homo sapiens): relations recorded in curated interaction databases

RNF114 interacts with ACP2 (BioGRID) [PMID 33961781]; AK5 (IntAct/BioGRID) [PMID 16169070]; ANLN (BioGRID) [PMID 33961781]; ANPEP (BioGRID) [PMID 35831314]; APC (BioGRID) [PMID 29045831]; AUP1 (IntAct/BioGRID) [PMID 26186194, 28514442, 33961781]; BMI1 (IntAct/BioGRID) [PMID 22493164]; BRD4 (BioGRID) [PMID 32416067]; CCDC85A (BioGRID) [PMID 33961781]; CD93 (IntAct/BioGRID) [PMID 28514442, 33961781]; CDKN1A (BioGRID) [PMID 31209351]; CGA (BioGRID) [PMID 33961781]; CPLX1 (BioGRID) [PMID 22939629]; CUL3 (BioGRID) [PMID 35563538]; CYLD (BioGRID) [PMID 29291351]; DSTN (BioGRID) [PMID 22939629]; DTX3 (IntAct/BioGRID) [PMID 26186194, 28514442, 33961781]; DYNLL1 (BioGRID) [PMID 35619131]; EVI2A (IntAct/BioGRID) [PMID 21988832]; EWSR1 (BioGRID) [PMID 24999758]; GSK3B (BioGRID) [PMID 34729304]; HARS1 (BioGRID) [PMID 35831314]; HNRNPDL (BioGRID) [PMID 35831314]; HOXD10 (BioGRID) [PMID 33961781]; HSP90AA1 (BioGRID) [PMID 21571784].
RNF114 interacts with HSPA5 (BioGRID) [PMID 35902580]; HSPB1 (BioGRID) [PMID 22939629]; HTRA4 (IntAct/BioGRID) [PMID 31470122]; IDI2 (IntAct/BioGRID) [PMID 26186194, 28514442, 33961781]; KAT5 (IntAct) [PMID 32814053]; KDM6A (BioGRID) [PMID 35788583]; LACRT (IntAct/BioGRID) [PMID 28514442]; LAGE3 (BioGRID) [PMID 22939629]; LHFPL4 (BioGRID) [PMID 33961781]; LMO3 (IntAct) [PMID 32814053]; LTBR (IntAct/BioGRID) [PMID 28514442]; MAF (BioGRID) [PMID 32842143]; MAP3K1 (BioGRID) [PMID 25260751]; MAPK3 (IntAct/BioGRID) [PMID 21900206]; MAVS (BioGRID) [PMID 28625874]; MED7 (BioGRID) [PMID 33961781]; NUDCD2 (BioGRID) [PMID 22939629]; NUP50 (BioGRID) [PMID 35831314]; PARP10 (BioGRID) [PMID 29515234]; PARP11 (IntAct/BioGRID) [PMID 19615732, 26186194, 28514442, 33961781]; PARP12 (IntAct/BioGRID) [PMID 28514442, 33961781]; PHGDH (BioGRID) [PMID 35788583]; PLEKHA4 (BioGRID) [PMID 31091453]; PLP1 (IntAct/BioGRID) [PMID 28514442]; PLPP4 (BioGRID) [PMID 33961781].
RNF114 interacts with PRKN (BioGRID) [PMID 35256949]; RAI2 (BioGRID) [PMID 33961781]; RIGI (BioGRID) [PMID 32513696]; RNF166 (IntAct/BioGRID) [PMID 28514442, 33961781]; RNF2 (BioGRID) [PMID 24457600]; RNF38 (IntAct/BioGRID) [PMID 22493164]; RPSA (IntAct/BioGRID) [PMID 21988832]; SETDB1 (IntAct) [PMID 32814053]; SHARPIN (BioGRID) [PMID 28775156]; SMURF1 (BioGRID) [PMID 20804422]; SQSTM1 (BioGRID) [PMID 33545068]; SUZ12 (BioGRID) [PMID 24457600]; TIPARP (BioGRID) [PMID 33961781, 35439318]; TNFAIP3 (IntAct/BioGRID) [PMID 25165885, 28514442, 33961781]; TRAF4 (IntAct/BioGRID) [PMID 22493164]; TRAF6 (IntAct/BioGRID) [PMID 22493164]; TRAIP (IntAct/BioGRID) [PMID 22493164]; TRIM52 (IntAct/BioGRID) [PMID 22493164]; TRIM55 (IntAct/BioGRID) [PMID 22493164]; UBA1 (IntAct) [PMID 25260751]; UBC (IntAct/BioGRID) [PMID 16196087, 18364390, 19285159, 30659753]; UBE2D1 (IntAct/BioGRID) [PMID 19549727, 21571784, 28625874, 31209351, 33961781]; UBE2D2 (IntAct/BioGRID) [PMID 19549727, 26186194, 28514442, 28625874, 29643511, 33961781]; UBE2D3 (IntAct/BioGRID) [PMID 19549727, 28625874]; UBE2D4 (IntAct/BioGRID) [PMID 19549727].
RNF114 interacts with UBE2DNL (IntAct/BioGRID) [PMID 19549727]; UBE2E1 (IntAct/BioGRID) [PMID 19549727, 28625874]; UBE2E2 (IntAct/BioGRID) [PMID 19549727]; UBE2E3 (IntAct/BioGRID) [PMID 19549727]; UBE2H (IntAct/BioGRID) [PMID 19549727]; UBE2K (IntAct/BioGRID) [PMID 19549727, 32814053]; UBE2L3 (BioGRID) [PMID 29643511]; UBE2N (IntAct) [PMID 25260751]; UBE2U (IntAct/BioGRID) [PMID 19690564]; UBE2V1 (IntAct) [PMID 25260751]; UBE2W (IntAct/BioGRID) [PMID 19549727]; UBQLN4 (BioGRID) [PMID 29899380]; UEVLD (IntAct/BioGRID) [PMID 19549727]; USO1 (IntAct/BioGRID) [PMID 26186194, 28514442]; XAF1 (IntAct/BioGRID) [PMID 23645206, 25313037, 32296183, 33961781, 35902580]; YWHAG (IntAct) [PMID 32814053]; ZRANB1 (BioGRID) [PMID 33853758, 35944360].